Organism: Homo sapiens
Source: Probes & Drugs

Targets (8):
- ADORA1 (adenosine A1 receptor): biochemical pActivity 6.8; cellular pActivity 6.8
- ADORA2A (adenosine A2a receptor): biochemical pActivity 6.95; cellular pActivity 6.95
- ADORA2B (adenosine A2b receptor): biochemical pActivity 8.86; cellular pActivity 8.86
- ADORA3 (adenosine A3 receptor): biochemical pActivity 6.64; cellular pActivity 6.64
- CYP2C19 (cytochrome P450 family 2 subfamily C member 19): biochemical pActivity 5.1
- CYP2C9 (cytochrome P450 family 2 subfamily C member 9): biochemical pActivity 4.4
- CYP2D6 (cytochrome P450 family 2 subfamily D member 6 (gene/pseudogene)): biochemical pActivity 7.0
- LEF: biochemical pActivity 4.9

Compound: MRS1706
